Disease: progressive pseudorheumatoid arthropathy of childhood
Species: Homo sapiens
Database: Alliance of Genome Resources disease annotations
Description: A osteochondrodysplasia characterized by autosomal recessive inheritance with typical onset around 3 years of age, progressive severe degenerative joint disease, platyspondyly, epiphyseal enlargement but absence of inflammatory joint disease that has material basis in homozygous or compound heterozygous mutation in the CHST3 gene on chromosome 10q22.
Identifier: DOID:0090004
Synonyms: CCN6-RELATED CONDITION; PPAC; PPD; progressive pseudorheumatoid dysplasia; SEDT-PA; spondyloepiphyseal dysplasia tarda-progressive arthropathy syndrome
Parent terms: is a autosomal recessive disease; is a osteochondrodysplasia; is a arthropathy
Evidence codes: IAGP association of genotype and phenotype; IEA electronic annotation

Associated genes (1):
- CCN6 (cellular communication network factor 6): implicated, IAGP | implicated via orthology, IEA based on Ccn6 (Mmu)
